Factor: SOX2 (SRY-box transcription factor 2) (part 6 of 7)
Species: Homo sapiens
Database: GTRD 20.06
Method: at least one ChIP-seq meta-cluster of the factor in the promoter, -1000 to +100 bp from the transcription start site

Bound genes, continued:
PCYT1B, PDAP1, PDCD10, PDCD11, PDCD2, PDCD2L, PDCD4, PDCD5, PDCD6, PDCD6IP, PDCD7, PDCL, PDCL3, PDE11A, PDE1A, PDE1B, PDE2A, PDE3A, PDE3B, PDE4A, PDE4B, PDE4C, PDE4D, PDE4DIPP6, PDE5A,
PDE6D, PDE7A, PDE8A, PDF, PDGFA, PDGFB, PDGFC, PDGFD, PDGFRA, PDHA1, PDHB, PDHX, PDIA3, PDIA4, PDIA5, PDIA6, PDIK1L, PDK1, PDK1P1, PDK2, PDK3, PDLIM1, PDLIM2, PDLIM4, PDLIM5,
PDLIM7, PDP1, PDP2, PDPK1, PDPN, PDPR2P, PDS5B, PDSS1, PDSS2, PDX1, PDXDC1, PDXK, PDXP, PDXP-DT, PDYN-AS1, PDZD11, PDZD2, PDZD9, PDZPH1P, PDZRN3, PEA15, PEAK1, PEBP1, PEBP4, PEF1,
PEG10, PELI1, PEMT, PENK, PEPD, PER1, PER2, PER3, PERP, PES1, PET100, PEX1, PEX11B, PEX11G, PEX12, PEX13, PEX14, PEX19, PEX2, PEX26, PEX3, PEX39, PEX5, PEX5L, PEX5L-AS2,
PEX6, PEX7, PFAS, PFDN1, PFDN2, PFDN4, PFDN5, PFDN6, PFKFB2, PFKFB3, PFKFB3-AS1, PFKFB4, PFKL, PFKM, PFN1, PFN2, PGAM1P5, PGAM2, PGAM5, PGAP1, PGAP2, PGAP3, PGAP4, PGBD1, PGBD2,
PGBD4, PGBD5, PGCKA1, PGD, PGF, PGGHG, PGGT1B, PGK1, PGLS, PGLS-DT, PGM2L1, PGM5, PGP, PGR, PGRMC1, PGRMC2, PGS1, PHACTR1, PHACTR4, PHAF1, PHAX, PHB1, PHB2, PHC1, PHC2,
PHC3, PHETA1, PHF1, PHF10, PHF11, PHF12, PHF13, PHF14, PHF19, PHF20, PHF20L1, PHF21A, PHF21B, PHF23, PHF3, PHF5A, PHF6, PHF7, PHF8, PHGDH, PHIP, PHKA2, PHKB, PHKG2, PHLDA1,
PHLDA1-AS1, PHLDA3, PHLDB1, PHLDB2, PHLPP1, PHOSPHO1, PHOSPHO2, PHOX2B, PHPT1, PHRF1, PHTF1, PHTF2, PHYH, PHYHIP, PHYHIPL, PHYKPL, PI16, PI4K2A, PI4K2B, PI4KA, PI4KB, PIANP, PIAS1, PIAS2, PIAS3,
PIAS4, PIBF1, PICALM, PICART1, PICK1, PIDD1, PIERCE1, PIERCE2, PIF1, PIGA, PIGB, PIGBOS1, PIGC, PIGF, PIGG, PIGK, PIGL, PIGM, PIGN, PIGO, PIGO-AS1, PIGP, PIGQ, PIGS, PIGT,
PIGU, PIGV, PIGW, PIGX, PIH1D1, PIH1D2, PIK3AP1, PIK3C2A, PIK3C2B, PIK3C2G, PIK3C3, PIK3CA, PIK3CA-DT, PIK3CD, PIK3CG, PIK3IP1, PIK3R1, PIK3R2, PIK3R3, PIK3R4, PIKFYVE, PIM1, PIM2, PIM3, PIMREG,
PIN1, PIN1-DT, PIN4, PINK1, PINLYP, PINX1, PIP4K2A, PIP4K2B, PIP4K2C, PIP4P1, PIP4P2, PIP5K1A, PIP5K1B, PIP5K1C, PIPOX, PISD, PITHD1, PITPNA-AS1, PITPNB, PITPNC1, PITPNM1, PITPNM2, PITRM1, PITX1, PITX1-AS1,
PITX2, PITX3, PIWIL2, PIWIL4, PJA2, PJVK, PKD1, PKD1L1, PKD1L2, PKDCC, PKHD1, PKHD1L1, PKIA, PKIB, PKM, PKMYT1, PKN1, PKN2, PKN2-AS1, PKNOX1, PKNOX2, PKP2, PKP3, PKP4, PKP4-AS1,
PLA1A, PLA2G15, PLA2G3, PLA2G4A, PLA2G4C, PLA2G4D, PLA2G4E, PLA2G4E-AS1, PLA2G6, PLA2G7, PLA2R1, PLAA, PLAAT2, PLAAT5, PLAC8, PLAC9P1, PLAG1, PLAGL1, PLAGL2, PLAT, PLAUR, PLBD1-AS1, PLBD2, PLCB2, PLCB4,
PLCD1, PLCE1-AS2, PLCG1, PLCH1, PLCL1, PLCXD1, PLCXD2, PLCZ1, PLD1, PLD2, PLD3, PLEC, PLEK2, PLEKHA2, PLEKHA3, PLEKHA5, PLEKHA7, PLEKHA8, PLEKHA8P1, PLEKHB1, PLEKHF1, PLEKHF2, PLEKHG1, PLEKHG2, PLEKHG3,
PLEKHG4B, PLEKHG5, PLEKHG6, PLEKHH1, PLEKHH2, PLEKHH3, PLEKHJ1, PLEKHM1, PLEKHM3, PLEKHO1, PLGRKT, PLIN2, PLIN5, PLK1, PLK2, PLK3, PLK4, PLLP, PLOD3, PLP1, PLPBP, PLPP1, PLPP3, PLPP5, PLPP6,
PLPPR1, PLPPR2, PLPPR3, PLRG1, PLS1, PLS3, PLSCR1, PLSCR2, PLSCR3, PLSCR4, PLSCR4P1, PLSCR5, PLTP, PLXDC1, PLXDC2, PLXNA1, PLXNA2, PLXNA4, PLXNB1, PLXNB2, PLXNC1, PLXND1, PMEL, PMEPA1, PMFBP1,
PML, PMM1, PMP2, PMPCA, PMPCB, PMS2, PMS2CL, PMS2P3, PMS2P4, PMVK, PNCK, PNISR, PNKD, PNKP, PNLIPRP1, PNMA2, PNMA8C, PNMT, PNN, PNO1, PNP, PNPLA2, PNPLA3, PNPLA5, PNPLA6,
PNPLA7, PNPLA8, PNPO, PNPT1, PNRC1, PNRC1-DT, PNRC2, POC1A, POC1B-GALNT4, POC5, PODXL, POFUT1, POFUT2, POFUT3, POFUT4, POGK, POGLUT1, POGLUT2, POGZ, POLA1, POLA2, POLB, POLD2, POLD3, POLD4,
POLDIP2, POLDIP3, POLE, POLE2, POLE3, POLE4, POLG, POLG-DT, POLG2, POLH, POLI, POLK, POLL, POLM, POLN, POLQ, POLR1A, POLR1B, POLR1C, POLR1E, POLR1F, POLR1G, POLR1H, POLR1HASP, POLR2B,
POLR2C, POLR2D, POLR2E, POLR2F, POLR2F-AS1, POLR2H, POLR2I, POLR2J3-UPK3BL2, POLR2J4, POLR2K, POLR2LP1, POLR2M, POLR3A, POLR3B, POLR3C, POLR3D, POLR3E, POLR3F, POLR3G, POLR3GL, POLR3H, POLR3K, POM121, POM121C, POMC,
POMP, POMT2, PON1, PON2, POP4, POP5, POP7, POPDC3, POR, PORCN, POT1, POU2F1, POU2F2, POU2F3, POU2F3-AS1, POU3F1, POU3F2, POU3F4, POU5F1P6, POU6F2, POU6F2-AS1, PPA1, PPA2, PPAN, PPAN-P2RY11,
PPARD, PPARG, PPARGC1A, PPARGC1B, PPAT, PPCDC, PPCS, PPEF1, PPFIA1P1, PPFIA2, PPFIA2-AS1, PPFIA3, PPFIA4, PPFIBP1, PPFIBP2, PPHLN1, PPIA, PPIAP36, PPIAP68, PPIB, PPID, PPIE, PPIEL, PPIF, PPIG,
PPIH, PPIL1, PPIL2, PPIL3, PPIL4, PPIL6, PPIP5K2, PPM1A, PPM1AP1, PPM1B, PPM1D, PPM1E, PPM1F, PPM1G, PPM1H, PPM1J, PPM1K, PPM1K-DT, PPM1N, PPME1, PPOX, PPP1CB, PPP1CC, PPP1R10, PPP1R11,
PPP1R11P2, PPP1R12A, PPP1R12B, PPP1R12C, PPP1R13B, PPP1R13L, PPP1R14A, PPP1R14B, PPP1R14B-AS1, PPP1R14C, PPP1R15A, PPP1R15B, PPP1R16A, PPP1R16B, PPP1R18, PPP1R1C, PPP1R2, PPP1R21, PPP1R26-AS1, PPP1R27, PPP1R2B, PPP1R35, PPP1R35-AS1, PPP1R36, PPP1R37,
PPP1R3D, PPP1R3E, PPP1R3F, PPP1R42, PPP1R7, PPP1R8, PPP1R9A-AS1, PPP2CA, PPP2CB, PPP2R1A, PPP2R1B, PPP2R2A, PPP2R2B, PPP2R2B-IT1, PPP2R2D, PPP2R3A, PPP2R3B, PPP2R3C, PPP2R5A, PPP2R5B, PPP2R5C, PPP2R5D, PPP2R5E, PPP3CA, PPP3CA-DT,
PPP3CB, PPP3CB-AS1, PPP3CC, PPP3R1, PPP4C, PPP4R1, PPP4R3A, PPP4R3B, PPP4R3B-DT, PPP4R4, PPP5C, PPP5D1P, PPP6C, PPP6R1, PPP6R3, PPRC1, PPT1, PPT2, PPT2-EGFL8, PPTC7, PPWD1, PQBP1, PRAF2, PRAG1, PRANCR,
PRAP1, PRB4, PRC1, PRC1-AS1, PRCC, PRCD, PRCP, PRDM1, PRDM10, PRDM10-DT, PRDM11, PRDM13, PRDM14, PRDM2, PRDM4, PRDM5, PRDM8-AS1, PRDX1, PRDX2, PRDX3, PRDX5, PRDX6, PREB, PRECSIT, PRELID2,
PRELID3A, PRELID3B, PRELID3BP5, PREP, PREPL, PREX2, PRH1, PRH1-PRR4, PRICKLE1, PRICKLE2, PRICKLE2-AS3, PRIM1, PRIM2, PRIMPOL, PRKAB1, PRKAB2, PRKACA, PRKACB, PRKAG1, PRKAG2, PRKAR1A, PRKAR2A-AS1, PRKAR2B, PRKCB, PRKCE,
PRKCG, PRKCH, PRKCH-AS1, PRKCI, PRKCSH, PRKCZ, PRKCZ-DT, PRKD2, PRKD3, PRKD3-DT, PRKDC, PRKG1-AS1, PRKN, PRKRA, PRKRIP1, PRLR, PRM3, PRMT1, PRMT2, PRMT3, PRMT5, PRMT5-DT, PRMT6, PRMT7, PRMT8,
PRMT9, PRND, PRNP, PRNT, PRO1804, PROB1, PROCA1, PROCR, PROK2, PROM1, PRORP, PRORSD1P, PROSER1, PROSER2-AS1, PROSER3, PROX1, PROX1-AS1, PRP4K, PRPF18, PRPF19, PRPF3, PRPF31, PRPF38A, PRPF38B, PRPF39,
PRPF39-DT, PRPF4, PRPF40A, PRPF40B, PRPF6, PRPF8, PRPH, PRPSAP1, PRPSAP2, PRR11, PRR13, PRR14, PRR14L, PRR15, PRR16, PRR27, PRR3, PRR4, PRR5L, PRR7, PRRC1, PRRC2A, PRRC2B, PRRC2C, PRRG1,
PRRG2, PRRT1, PRRT2, PRRT3-AS1, PRRX1, PRSS12, PRSS16, PRSS23, PRSS36, PRSS56, PRTFDC1, PRTG, PRUNE1, PRUNE2, PRXL2A, PRXL2B, PRXL2C, PSAP, PSAT1, PSCA, PSD, PSD2-AS1, PSD3, PSD3-AS1, PSD4,
PSEN1, PSEN2, PSENEN, PSIP1, PSKH1, PSMA1, PSMA2, PSMA2P3, PSMA3, PSMA3-AS1, PSMA4, PSMA5, PSMA6, PSMB1, PSMB10, PSMB2, PSMB3, PSMB4, PSMB5, PSMB6, PSMB7, PSMB8, PSMB9, PSMC2, PSMC3,
PSMC3IP, PSMC4, PSMC5, PSMC6, PSMD1, PSMD10, PSMD11, PSMD12, PSMD13, PSMD14, PSMD14-DT, PSMD2, PSMD3, PSMD4, PSMD5, PSMD6, PSMD7, PSMD7-DT, PSMD8, PSMD9, PSME1, PSME2, PSME2P3, PSME3, PSME3IP1,
PSME4, PSMF1, PSMG1, PSMG2, PSMG4, PSORS1C2, PSPC1, PSPH, PSTK, PTBP1, PTBP3, PTCD1, PTCD2, PTCD3, PTCH1, PTCH2, PTCHD1, PTCHD4, PTDSS1, PTDSS2, PTEN, PTER, PTF1A, PTGER4, PTGES2,
PTGES2-DT, PTGES3, PTGES3L, PTGES3L-AARSD1, PTGFR, PTGFRN, PTGIS, PTGR1, PTGS2, PTH, PTH2R, PTHLH, PTK2, PTK2B, PTK7, PTMA, PTMS, PTOV1, PTOV1-AS1, PTP4A1, PTP4A2, PTP4A3, PTPA, PTPDC1, PTPMT1,
PTPN1, PTPN11, PTPN12, PTPN13, PTPN14, PTPN18, PTPN2, PTPN21, PTPN23, PTPN23-DT, PTPN4, PTPN6, PTPN9, PTPRA, PTPRB, PTPRC-AS1, PTPRD, PTPRD-AS1, PTPRD-DT, PTPRE, PTPRF, PTPRG, PTPRG-AS1, PTPRH, PTPRK,
PTPRM, PTPRO, PTPRQ, PTPRR, PTPRS, PTPRU, PTPRZ1, PTRH1, PTRH2, PTRHD1, PTTG1, PTTG1IP, PTX3, PUF60, PUM1, PUM2, PUM3, PURB, PURPL, PUS1, PUS10, PUS3, PUS7L, PUSL1, PVT1,
PWP1, PWWP2A, PWWP3A, PXDNL, PXMP2, PXMP4, PXN-AS1, PXT1, PXYLP1, PYCR1, PYCR2, PYCR3, PYGO1, PYM1, PYROXD1, PYROXD2, PYURF, PZP, QARS1, QDPR, QKI, QPCT, QPCTL, QRFPR, QRICH1,
QRSL1, QSER1, QTGAL, QTRT1, QTRT2, R3HCC1, R3HCC1L, R3HDM1, R3HDM2, R3HDM2-DT, R3HDM4, R3HDML-AS1, RAB10, RAB11A, RAB11B, RAB11B-AS1, RAB11FIP2, RAB11FIP3, RAB11FIP4, RAB11FIP5, RAB13, RAB14, RAB17, RAB17-DT, RAB18,
RAB19, RAB1A, RAB1B, RAB21, RAB23, RAB25, RAB26, RAB27A, RAB28, RAB29, RAB2A, RAB2B, RAB30, RAB30-DT, RAB31, RAB33A, RAB33B, RAB33B-AS1, RAB34, RAB35, RAB35-AS1, RAB36, RAB38, RAB39A, RAB3A,
RAB3B, RAB3C, RAB3D, RAB3GAP1, RAB3GAP2, RAB3IL1, RAB3IP, RAB3IP-DT, RAB40B, RAB40C, RAB4B, RAB5A, RAB5B, RAB5C, RAB5IF, RAB6A, RAB7A, RAB7B, RAB8A, RAB8B, RABAC1, RABEP2, RABEPK, RABGAP1, RABGAP1L,
RABGAP1L-DT, RABGEF1, RABGGTA, RABGGTB, RABIF, RABL3, RAC1, RAC1P7, RACGAP1, RACK1, RAD1, RAD17, RAD18, RAD21, RAD21-AS1, RAD23A, RAD23B, RAD50, RAD51, RAD51-AS1, RAD51AP1, RAD51AP2, RAD51B, RAD52, RAD54B,
RAD54L, RAD9A, RAD9B, RADIL, RAE1, RAET1G, RAET1K, RAET1L, RAF1, RAG1, RAG2, RAI1, RAI14, RALA, RALB, RALBP1, RALBP1P1, RALGAPA2, RALGAPB, RALGDS, RALGPS1, RALY, RALYL, RAMAC, RAMACL,
RAMP1, RAN, RANBP1, RANBP10, RANBP17, RANBP2, RANBP3, RANBP3-DT, RANBP3L, RANBP6, RANBP9, RANGAP1, RANGRF, RAP1A, RAP1B, RAP1GDS1, RAP2B, RAP2C, RAP2C-AS1, RAPGEF2, RAPGEF3, RAPGEF5, RAPGEF6, RAPGEFL1, RAPH1,
RARA, RARB, RARG, RARRES1, RARS1, RARS2, RASA1, RASA2, RASA3, RASAL1, RASAL2, RASAL2-AS1, RASAL3, RASGEF1B, RASGRF1, RASGRP1, RASGRP4, RASL11B, RASL12, RASSF1, RASSF1-AS1, RASSF10, RASSF2, RASSF4, RASSF5,
RASSF6, RASSF7, RASSF8, RASSF8-AS1, RASSF9, RAVER1, RB1, RB1CC1, RBAK, RBAK-RBAKDN, RBBP4, RBBP5, RBBP6, RBBP7, RBBP8, RBBP8NL, RBBP8P2, RBBP9, RBCK1, RBFA, RBFOX1, RBFOX2, RBFOX3, RBIS, RBKS,
RBL1, RBL2, RBM10, RBM11, RBM12, RBM12B-DT, RBM14, RBM14-RBM4, RBM15, RBM15-AS1, RBM15B, RBM17, RBM18, RBM19, RBM20, RBM22, RBM23, RBM24, RBM25, RBM26, RBM26-AS1, RBM27, RBM27-POU4F3, RBM28, RBM3,
RBM33-DT, RBM34, RBM38, RBM39, RBM4, RBM41, RBM42, RBM45, RBM47, RBM48, RBM4B, RBM5, RBM6, RBM7, RBM8A, RBMS1, RBMS2, RBMS3, RBMS3-AS3, RBMX, RBMX2, RBMX2P1, RBMXL1, RBP1, RBPJ,
RBPMS, RBSN, RC3H1, RC3H1-DT, RC3H2, RCAN1, RCAN2, RCAN2-DT, RCAN3, RCBTB2, RCC1, RCC2, RCC2-AS1, RCCD1, RCE1, RCHY1, RCL1, RCN1, RCN3, RCOR1, RCOR2, RCOR3, RD3, RDH10, RDH10-AS1,
RDH11, RDH13, RDH14, RDH5, RDM1P5, RDX, REC8, RECK, RECQL, RECQL4, RECQL5, REEP1, REEP2, REEP3, REEP5, REEP6, REG4, REL, RELCH, RELL1, RELL2, RELT, REM2, RENBP, REPIN1,
REPS1, REPS2, RER1, RERE, RERG, RERG-AS1, RERGL, RESF1, REST, RETREG1, RETREG1-AS1, RETREG3, RETSAT, REV1, REV3L, REX1BD, REXO1, REXO2, REXO4, REXO5, RFC1, RFC2, RFC3, RFC4, RFC5,
RFESD, RFFL, RFK, RFKP3, RFT1, RFTN1, RFWD3, RFX1, RFX2, RFX3, RFX4, RFX5, RFX5-AS1, RFX8, RFXANK, RFXAP, RGL1, RGL2, RGL3, RGMB, RGMB-AS1, RGPD8, RGR, RGS10, RGS12,
RGS13, RGS14, RGS16, RGS2, RGS20, RGS22, RGS3, RGS4, RGS5, RGS7BP, RGS8, RGS9, RGS9BP, RHBDD1, RHBDD2, RHBDD3, RHBDF1P1, RHBDF2, RHBDL3, RHBG, RHCE, RHEB, RHEBL1, RHNO1, RHOA,
RHOB, RHOBTB1, RHOBTB2, RHOBTB2-AS1, RHOBTB3, RHOC, RHOF, RHOG, RHOH, RHOJ, RHOQ, RHOT1, RHOT1P1, RHOT2, RHOV, RHOXF1-AS1, RHPN1, RHPN1-AS1, RHPN2, RIBC1, RIBC2, RIC3, RIC8A, RIC8B, RICTOR,
RIDA, RIF1, RIGI, RIIAD1, RILPL2, RIMKLB, RIMOC1, RIMS1, RIMS2, RIN1, RIN2, RING1, RINT1, RIOK1, RIOK2, RIOK3, RIOX1, RIPK2, RIPK4, RIPOR1, RIPOR2, RIPOR3, RIT1, RITA1, RLBP1,
RLF, RLIG1, RLIM, RMC1, RMDN1, RMDN2, RMDN3, RMI1, RMI2, RMND1, RMND5A, RMP24, RMP64, RMRP, RMST, RN7SK, RN7SKP112, RN7SKP114, RN7SKP122, RN7SKP175, RN7SKP192, RN7SKP193, RN7SKP247, RN7SKP276, RN7SKP38,
RN7SKP54, RN7SKP57, RN7SL1, RN7SL132P, RN7SL147P, RN7SL150P, RN7SL163P, RN7SL169P, RN7SL178P, RN7SL181P, RN7SL2, RN7SL297P, RN7SL3, RN7SL321P, RN7SL340P, RN7SL346P, RN7SL356P, RN7SL382P, RN7SL408P, RN7SL41P, RN7SL434P, RN7SL444P, RN7SL473P, RN7SL484P, RN7SL499P,
RN7SL521P, RN7SL525P, RN7SL546P, RN7SL556P, RN7SL559P, RN7SL58P, RN7SL592P, RN7SL648P, RN7SL653P, RN7SL655P, RN7SL688P, RN7SL700P, RN7SL713P, RN7SL736P, RN7SL743P, RN7SL74P, RN7SL752P, RN7SL774P, RN7SL784P, RN7SL78P, RN7SL828P, RN7SL831P, RN7SL832P, RN7SL841P, RN7SL846P,
RN7SL864P, RNA5SP107, RNA5SP122, RNA5SP144, RNA5SP146, RNA5SP157, RNA5SP174, RNA5SP193, RNA5SP202, RNA5SP21, RNA5SP221, RNA5SP23, RNA5SP235, RNA5SP237, RNA5SP242, RNA5SP243, RNA5SP267, RNA5SP283, RNA5SP295, RNA5SP308, RNA5SP336, RNA5SP349, RNA5SP354, RNA5SP368, RNA5SP373,
RNA5SP402, RNA5SP44, RNA5SP442, RNA5SP498, RNA5SP55, RNA5SP75, RNA5SP86, RNASE11, RNASE4, RNASEH1, RNASEH1-DT, RNASEH2B, RNASEH2C, RNASEK, RNASEK-C17orf49, RNASEL, RNASET2, RND1, RND2, RND3, RNF10, RNF103, RNF103-CHMP3, RNF11, RNF111,
RNF113A, RNF115, RNF121, RNF122, RNF123, RNF125, RNF13, RNF130, RNF138, RNF139, RNF139-DT, RNF14, RNF141, RNF144B, RNF145, RNF149, RNF150, RNF157, RNF157-AS1, RNF167, RNF168, RNF169, RNF170, RNF181, RNF182,
RNF183, RNF185, RNF186, RNF187, RNF19A, RNF19B, RNF2, RNF20, RNF213-AS1, RNF214, RNF216, RNF217, RNF220, RNF223, RNF24, RNF25, RNF26, RNF31, RNF34, RNF38, RNF4, RNF40, RNF41, RNF43, RNF44,
RNF5, RNF7, RNF8, RNFT1, RNFT1-DT, RNFT2, RNGTT, RNH1, RNMT, RNPC3, RNPC3-DT, RNPS1, RNU1-123P, RNU1-23P, RNU1-31P, RNU1-38P, RNU1-5P, RNU1-75P, RNU1-80P, RNU11, RNU12, RNU2-17P, RNU2-19P, RNU2-2, RNU2-37P,
RNU2-4P, RNU2-63P, RNU2-70P, RNU4-1, RNU4-18P, RNU4-2, RNU4-20P, RNU4-31P, RNU4-41P, RNU4-47P, RNU4-49P, RNU4-58P, RNU4-60P, RNU4-63P, RNU4-72P, RNU4-89P, RNU4-91P, RNU4ATAC, RNU5A-1, RNU5A-8P, RNU5B-1, RNU5D-1, RNU5E-1, RNU5E-4P, RNU5E-6P,
RNU5F-8P, RNU6-1, RNU6-1006P, RNU6-1009P, RNU6-1016P, RNU6-101P, RNU6-1023P, RNU6-1034P, RNU6-1039P, RNU6-103P, RNU6-1069P, RNU6-1103P, RNU6-1105P, RNU6-1106P, RNU6-117P, RNU6-1181P, RNU6-1201P, RNU6-1213P, RNU6-1231P, RNU6-1261P, RNU6-1262P, RNU6-1276P, RNU6-1281P, RNU6-1291P, RNU6-1294P,
RNU6-1296P, RNU6-1298P, RNU6-1327P, RNU6-144P, RNU6-150P, RNU6-151P, RNU6-171P, RNU6-173P, RNU6-2, RNU6-231P, RNU6-237P, RNU6-247P, RNU6-263P, RNU6-270P, RNU6-282P, RNU6-304P, RNU6-311P, RNU6-316P, RNU6-328P, RNU6-343P, RNU6-384P, RNU6-390P, RNU6-397P, RNU6-398P, RNU6-399P,
RNU6-411P, RNU6-438P, RNU6-444P, RNU6-454P, RNU6-494P, RNU6-520P, RNU6-524P, RNU6-532P, RNU6-533P, RNU6-560P, RNU6-563P, RNU6-575P, RNU6-612P, RNU6-617P, RNU6-618P, RNU6-628P, RNU6-652P, RNU6-653P, RNU6-677P, RNU6-700P, RNU6-709P, RNU6-728P, RNU6-777P, RNU6-784P, RNU6-8,
RNU6-808P, RNU6-813P, RNU6-821P, RNU6-841P, RNU6-844P, RNU6-84P, RNU6-863P, RNU6-869P, RNU6-874P, RNU6-879P, RNU6-883P, RNU6-897P, RNU6-9, RNU6-914P, RNU6-919P, RNU6-925P, RNU6-926P, RNU6-92P, RNU6-939P, RNU6-952P, RNU6-993P, RNU6-996P, RNU6ATAC, RNU6ATAC14P, RNU6ATAC39P,
RNU6ATAC3P, RNU7-1, RNU7-123P, RNU7-124P, RNU7-133P, RNU7-134P, RNU7-159P, RNU7-194P, RNU7-195P, RNU7-27P, RNU7-30P, RNU7-35P, RNU7-41P, RNU7-88P, RNU7-8P, RNVU1-14, RNVU1-15, RNVU1-19, RNVU1-2, RNVU1-21, RNVU1-22, RNVU1-23, RNVU1-26, RNVU1-27, RNVU1-28,
RNVU1-2A, RNVU1-3, RNVU1-4, RNVU1-6, RNY1, RNY1P11, RNY3, RNY4, RNY4P20, RNY4P30, RO60, ROBO1, ROBO2, ROBO3, ROBO4, ROCK1, ROCK1P1, ROCK2, ROGDI, ROPN1L, ROR1, ROR1-AS1, ROR2, RORA, RORA-AS1,
RP1, RP2, RPA2, RPA3, RPAIN, RPAP1, RPAP2, RPAP3, RPEL1, RPF1, RPF2, RPGR, RPGRIP1, RPGRIP1L, RPH3AL, RPIA, RPL10, RPL10A, RPL10P3, RPL11, RPL12, RPL12P25, RPL13, RPL13A, RPL13AP17,
RPL13AP20, RPL13AP26, RPL13P5, RPL13P8, RPL15, RPL15P20, RPL17, RPL17-C18orf32, RPL17P19, RPL17P39, RPL18, RPL18A, RPL18AP9, RPL19, RPL19P11, RPL19P3, RPL21, RPL21P102, RPL21P103, RPL21P106, RPL21P112, RPL21P117, RPL21P119, RPL21P21, RPL21P36,
RPL21P42, RPL21P63, RPL21P92, RPL22, RPL22L1, RPL22P16, RPL22P19, RPL23, RPL23A, RPL23AP11, RPL23AP18, RPL23AP23, RPL23AP29, RPL23AP51, RPL23AP61, RPL23AP79, RPL23P8, RPL24, RPL24P3, RPL26, RPL26L1, RPL26L1-AS1, RPL26P3, RPL27, RPL27A,
RPL28, RPL29, RPL29P34, RPL3, RPL30, RPL30P13, RPL30P9, RPL31, RPL31P11, RPL31P19, RPL31P24, RPL31P26, RPL31P36, RPL31P46, RPL32, RPL32P3, RPL32P30, RPL34, RPL34-DT, RPL34P1, RPL34P10, RPL35, RPL35A, RPL35AP, RPL35AP14,
RPL35AP17, RPL35P1, RPL36, RPL36A, RPL36A-HNRNPH2, RPL36AL, RPL36AP14, RPL36AP21, RPL36AP34, RPL36P10, RPL37, RPL37A, RPL37A-DT, RPL37AP4, RPL38, RPL39L, RPL4, RPL41, RPL5, RPL5P11, RPL5P6, RPL5P7, RPL6, RPL6P15, RPL6P30,
RPL7, RPL7A, RPL7AP47, RPL7AP5, RPL7AP6, RPL7AP64, RPL7AP7, RPL7AP82, RPL7AP83, RPL7L1, RPL7L1P8, RPL7P18, RPL7P25, RPL7P30, RPL7P37, RPL7P55, RPL8, RPL9, RPL9P2, RPL9P27, RPL9P30, RPLP0, RPLP0P10, RPLP0P3, RPLP1,
RPLP2, RPLP2P4, RPN1, RPN2, RPP14, RPP21, RPP25L, RPP30, RPP38, RPP38-DT, RPP40, RPPH1, RPRD1A, RPRD1B, RPRD2, RPRM, RPS10, RPS10-NUDT3, RPS10P1, RPS10P20, RPS11, RPS12, RPS12P13, RPS13, RPS14,
RPS15, RPS15A, RPS15AP11, RPS15AP35, RPS15P2, RPS16, RPS17, RPS17P6, RPS18, RPS18P11, RPS19, RPS19BP1, RPS2, RPS20, RPS20P28, RPS20P29, RPS21, RPS21-DT, RPS21P5, RPS23, RPS23P5, RPS24, RPS24P12, RPS25, RPS25P7,
RPS26, RPS27, RPS27A, RPS27AP11, RPS27AP6, RPS27L, RPS28, RPS29, RPS29P22, RPS2P31, RPS2P46, RPS3, RPS3A, RPS3P5, RPS4Y1, RPS5, RPS5P4, RPS5P5, RPS6, RPS6KA1, RPS6KA2, RPS6KA5, RPS6KB1, RPS6KB2, RPS6KC1,
RPS6KL1, RPS6P8, RPS7, RPS7P3, RPS8, RPS8P8, RPS9, RPSA, RPSAP1, RPSAP31, RPSAP52, RPSAP62, RPSAP72, RPTOR, RPUSD1, RPUSD2, RPUSD3, RPUSD4, RRAGA, RRAGB, RRAGC, RRAGC-DT, RRAGD, RRAS, RRAS2,
RRBP1, RREB1, RRM1, RRM2, RRM2B, RRN3, RRN3P1, RRN3P4, RRP1, RRP12, RRP15, RRP8, RRP9, RRS1, RRS1-DT, RSBN1, RSBN1L, RSF1, RSL1D1, RSL24D1, RSPH1, RSPH1-DT, RSPH14, RSPH3, RSPH4A,
RSPO2, RSPRY1, RSRC1, RSRC2, RSRP1, RSU1, RTBDN-AS1, RTEL1, RTEL1-TNFRSF6B, RTF1, RTF2, RTKN, RTKN2, RTL5, RTL6, RTL8A, RTL9, RTN1, RTN2, RTN3, RTN4, RTN4IP1, RTN4R, RTN4RL1, RTP1,
RTRAF, RTTN, RUBCN, RUBCNL, RUFY1, RUFY3, RUMY1, RUNDC1, RUNDC3A, RUNDC3B, RUNX1T1, RUNX2, RUSC1, RUSF1, RUSF1-DT, RUVBL1, RUVBL1-AS1, RUVBL2, RWDD1, RWDD2B, RWDD3, RWDD3-DT, RWDD4, RXFP1, RXRA,
RXRB, RXRG, RXYLT1, RYK, RYR2, RYR3, S100A1, S100A10, S100A11, S100A13, S100A14, S100A16, S100A2, S100A4, S100B, S100PBP, S1PR1, S1PR2, SAAL1, SAC3D1, SACK1A, SACK1A-AS1, SACK1B, SACK1D, SACK1F,
SACK1G, SACM1L, SACS, SAE1, SAFB, SAFB2, SALL1, SALL2, SALL3, SALL4, SALRNA2, SALRNA3, SAMD10, SAMD11, SAMD12, SAMD13, SAMD14, SAMD15, SAMD3, SAMD4A, SAMD4B, SAMD8, SAMHD1, SAMM50, SAMMSON,
SAMTOR, SANBR, SAP130, SAP18, SAP30, SAP30-DT, SAP30BP, SAP30BP-AS1, SAP30L, SAP30L-AS1, SAPCD2, SAR1A, SAR1B, SARAF, SARM1, SARNP, SARS1, SARS2, SART1, SART3, SASH1, SASS6, SAT1, SAT1-DT, SAT2,
SATB1, SATB2, SATB2-AS1, SAV1, SAXO1, SAXO2, SAXO4, SAXO5, SAXO6, SBDS, SBDSP1, SBF2-AS1, SBK1, SBK2, SBNO1, SBNO1-AS1, SBSPON, SC5D, SCAANT1, SCAF1, SCAF11, SCAF4, SCAF8, SCAI, SCAMP1,
SCAMP2, SCAMP3, SCAMP4, SCAMP5, SCAND1, SCAND3, SCAND3-AS1, SCAP, SCAPER, SCARB1, SCARF2, SCARNA13, SCARNA16, SCARNA17, SCARNA2, SCARNA20, SCARNA3, SCAT2, SCAT8, SCD, SCD5, SCEL-AS1, SCFD1, SCFD2, SCG3,
SCG5, SCG5-AS1, SCGB1C2, SCGB1D2, SCGB3A2, SCHIP1, SCIN, SCLT1, SCLY, SCMH1, SCML4, SCN1A, SCN1B, SCN2A, SCN2B, SCN3A, SCN3B, SCN4A, SCN4B, SCN8A, SCN9A, SCNN1A, SCO1, SCO2, SCOC,
SCP2, SCPEP1, SCRIB, SCRN1, SCRN2, SCRN3, SCTR, SCTR-AS1, SCUBE1, SCUBE1-AS1, SCUBE2, SCUBE3, SCYL1, SCYL2, SCYL3, SDAD1, SDAD1P1, SDC1, SDC2, SDC3, SDC4, SDCBP, SDCBP2, SDCBP2-AS1, SDCCAG8,
SDE2, SDF2L1, SDF4, SDHA, SDHAF1, SDHAF2, SDHAF3, SDHAF4, SDHAP1, SDHAP2, SDHAP3, SDHB, SDHC, SDHD, SDK1, SDK1-AS1, SDK2, SDR16C5, SDR39U1, SDR42E1P2, SDS, SEC11A, SEC11C, SEC13, SEC14L1,
SEC14L5, SEC16A, SEC1P, SEC22A, SEC22B, SEC22C, SEC23A, SEC23A-AS1, SEC23B, SEC23IP, SEC24A, SEC24B, SEC24B-AS1, SEC24C, SEC24D, SEC31A, SEC61A1, SEC61A2, SEC61B, SEC61G, SEC61G-DT, SEC62, SEC63, SECISBP2, SECISBP2L,
SEH1L, SEL1L, SEL1L2, SEL1L3, SELE, SELENBP1, SELENOF, SELENOH, SELENOI, SELENOK, SELENOM, SELENOOLP, SELENOP, SELENOS, SELENOT, SELENOW, SELPLG, SEM1, SEMA3A, SEMA3B, SEMA3C, SEMA3D, SEMA3E, SEMA3F, SEMA4A,
SEMA4B, SEMA4C, SEMA4D, SEMA4F, SEMA4G, SEMA5B, SEMA6A, SEMA6A-AS1, SEMA6C, SEMA6D, SEMG1, SENP1, SENP2, SENP3, SENP5, SENP6, SENP7, SENP8, SEPHS1, SEPSECS, SEPTIN1, SEPTIN10, SEPTIN11, SEPTIN2, SEPTIN4-AS1,
SEPTIN5, SEPTIN6, SEPTIN7, SEPTIN7-DT, SEPTIN7P13, SEPTIN7P2, SEPTIN7P8, SEPTIN8, SEPTIN9, SERAC1, SERBP1, SERF2, SERGEF, SERINC1, SERINC3, SERINC4, SERINC5, SERP1, SERPINA12, SERPINB10, SERPINB13, SERPINB5, SERPINB6, SERPINB8, SERPINE1,
SERPINE2, SERPINF1, SERPING1, SERPINH1, SERPINI1, SERTAD1, SERTAD2, SERTAD3, SERTAD3-AS1, SERTAD4, SERTM2, SESN1, SESN2, SESN3, SESTD1, SET, SETBP1, SETD1A, SETD1B, SETD2, SETD3, SETD4, SETD5, SETD6, SETD9,
SETDB1, SETDB2, SETMAR, SETX, SEZ6L, SF1, SF3A1, SF3A2, SF3A3, SF3B1, SF3B2, SF3B3, SF3B4, SF3B5, SF3B6, SFI1, SFPQ, SFR1, SFRP1, SFRP2, SFRP4, SFSWAP, SFT2D1, SFT2D2, SFT2D3,
SFTPD, SFXN1, SFXN2, SFXN5, SGCB, SGCE, SGCZ, SGF29, SGIP1, SGK1, SGK3, SGMS1, SGMS2, SGO1, SGO2, SGPP2, SGTA, SGTB, SH2B1, SH2B2, SH2B3, SH2D2A, SH2D3A, SH2D3C, SH2D4A,
SH2D6, SH3BGR, SH3BGRL, SH3BGRL2, SH3BGRL3, SH3BP1, SH3BP2, SH3BP4, SH3BP5, SH3BP5L, SH3D19, SH3GL1, SH3GL2, SH3GL3, SH3GLB1, SH3GLB2, SH3KBP1, SH3PXD2A, SH3PXD2A-AS1, SH3PXD2B, SH3RF2, SH3TC2, SH3TC2-DT, SH3YL1, SHANK2,
SHANK2-AS3, SHARPIN, SHB, SHBG, SHC1, SHC2, SHC3, SHC4, SHCBP1, SHF, SHFL, SHISA3, SHISA5, SHISAL2B, SHKBP1, SHLD1, SHLD3, SHMT1, SHMT2, SHOC1, SHOC2, SHPK, SHPRH, SHQ1, SHROOM2,
SHROOM3, SHROOM4, SHTN1, SIAE, SIAH1, SIAH2, SIDT1, SIDT2, SIGMAR1, SIK2, SIKE1, SIL1, SIN3A, SINHCAF, SIPA1, SIPA1L1, SIPA1L1-AS1, SIPA1L2, SIPA1L3, SIRAL1, SIRAL2, SIRPG, SIRT1, SIRT2, SIRT3,
SIRT4, SIRT6, SIRT7, SIVA1, SIX1, SIX2, SIX3, SIX3-AS1, SIX4, SIX5, SIX6, SKA1, SKA2, SKAP1, SKAP2, SKI, SKIC2, SKIC3, SKIC8, SKIDA1, SKIL, SKOR2, SKP1, SKP2, SLA,
SLA2, SLAIN1, SLAIN2, SLBP, SLC10A2, SLC10A3, SLC10A4, SLC10A6, SLC10A7, SLC11A2, SLC12A1, SLC12A2, SLC12A2-DT, SLC12A4, SLC12A5, SLC12A5-AS1, SLC12A6, SLC12A8, SLC12A9, SLC12A9-AS1, SLC13A3, SLC13A4, SLC14A2, SLC15A2, SLC15A3,
SLC15A4, SLC16A1, SLC16A13, SLC16A3, SLC16A4, SLC16A5, SLC16A6, SLC16A7, SLC16A8, SLC16A9, SLC17A3, SLC17A5, SLC17A6, SLC17A6-DT, SLC17A7, SLC17A8, SLC18A1, SLC18B1, SLC19A1, SLC19A2, SLC19A3, SLC1A2, SLC1A2-AS2, SLC1A3, SLC1A4,
SLC1A5, SLC20A1, SLC20A2, SLC22A15, SLC22A20P, SLC22A23, SLC22A5, SLC23A2, SLC24A1, SLC24A4, SLC25A10, SLC25A11, SLC25A12, SLC25A13, SLC25A14, SLC25A16, SLC25A18, SLC25A19, SLC25A20, SLC25A21, SLC25A21-AS1, SLC25A23, SLC25A24, SLC25A25, SLC25A26,
SLC25A27, SLC25A28, SLC25A29, SLC25A3, SLC25A30, SLC25A32, SLC25A33, SLC25A35, SLC25A36, SLC25A37, SLC25A38, SLC25A39, SLC25A4, SLC25A40, SLC25A42, SLC25A44, SLC25A45, SLC25A46, SLC25A48, SLC25A5, SLC25A5-AS1, SLC25A53, SLC25A6, SLC25A6P1, SLC26A11,
SLC26A2, SLC26A3, SLC26A4, SLC26A5-AS1, SLC26A9, SLC27A1, SLC27A3, SLC27A4, SLC27A5, SLC28A2-AS1, SLC28A3-AS1, SLC29A1, SLC29A2, SLC29A3, SLC2A10, SLC2A11, SLC2A12, SLC2A14, SLC2A3, SLC2A4, SLC2A4RG, SLC2A7, SLC2A8, SLC2A9, SLC30A1,
SLC30A3, SLC30A5, SLC30A6, SLC30A6-DT, SLC30A7, SLC30A9, SLC31A1, SLC31A2, SLC33A1, SLC34A2, SLC35A1, SLC35A3, SLC35A4, SLC35A5, SLC35B1, SLC35B4, SLC35C1, SLC35D1, SLC35D4, SLC35E1, SLC35E2B, SLC35E3, SLC35F2, SLC35F4, SLC35F5,
SLC35G5, SLC35H1, SLC36A1, SLC36A4, SLC37A1, SLC37A2, SLC37A3, SLC37A4, SLC38A1, SLC38A10, SLC38A11, SLC38A12, SLC38A2, SLC38A2-AS1, SLC38A4-AS1, SLC38A6, SLC38A9, SLC39A1, SLC39A10, SLC39A11, SLC39A13, SLC39A14, SLC39A3, SLC39A4, SLC39A6,
SLC39A7, SLC39A8, SLC39A9, SLC3A2, SLC41A2, SLC41A3, SLC43A1, SLC43A2, SLC44A1, SLC44A2, SLC44A3, SLC45A4, SLC46A1, SLC46A3, SLC47A1, SLC47A2, SLC49A4, SLC4A11, SLC4A1AP, SLC4A2, SLC4A5, SLC4A7, SLC4A8, SLC51B, SLC52A2,
SLC5A3, SLC5A4P1, SLC5A6, SLC60A1, SLC60A2, SLC60A2-DT, SLC61A1, SLC66A2, SLC66A3, SLC67A2, SLC68A1, SLC6A1, SLC6A12, SLC6A14P3, SLC6A15, SLC6A2, SLC6A20, SLC6A4, SLC6A6, SLC6A9, SLC71A1, SLC71A2, SLC71A3P, SLC7A1, SLC7A11,
SLC7A11-AS1, SLC7A2-IT1, SLC7A3, SLC7A4, SLC7A6, SLC7A6OS, SLC7A7, SLC7A8, SLC8A2, SLC9A1, SLC9A4, SLC9A5, SLC9A6, SLC9A8, SLC9B1, SLC9D1, SLCO1A2, SLCO1B3, SLCO1C1, SLCO2A1, SLCO3A1, SLCO4A1, SLCO4A1-AS1, SLCO5A1, SLCO5A1-AS1,
SLEAR, SLF1, SLF2, SLFN11, SLFN12, SLFN12L, SLFN13, SLFN5, SLIRP, SLIT3, SLITRK4, SLMAP, SLTM, SLU7, SLX4IP, SMAD1, SMAD2, SMAD3, SMAD3-AS1, SMAD4, SMAD5, SMAD6, SMAD7, SMAGP, SMAP1,
SMAP2, SMARCA2, SMARCA4, SMARCAD1, SMARCAD1-DT, SMARCAL1, SMARCB1, SMARCC1, SMARCC2, SMARCD1, SMARCD2, SMARCD3, SMARCE1, SMC1A, SMC1B, SMC2, SMC3, SMC4, SMC5, SMC6, SMCR2, SMCR8, SMDT1, SMG1, SMG1P3,
SMG5, SMG7, SMG7-AS1, SMG8, SMG9, SMIM10L2A, SMIM12, SMIM13, SMIM14, SMIM14-DT, SMIM15, SMIM18, SMIM19, SMIM2-AS1, SMIM20, SMIM26, SMIM29, SMIM30, SMIM31, SMIM45, SMIM5, SMIM7, SMKR1, SMNDC1, SMO,
SMPD1, SMPD2, SMPD3, SMPD4, SMPD4BP, SMS, SMTN, SMU1, SMUG1, SMURF2, SMYD1, SMYD3, SMYD3-AS1, SMYD5, SNAI1, SNAI2, SNAI3-AS1, SNAP23, SNAP25, SNAP25-AS1, SNAP29, SNAP47, SNAPC1, SNAPC2, SNAPC3,
SNAPC4, SNAPC5, SNAPIN, SNCA, SNCA-AS1, SNCAIP, SNCAIP-AS2, SNCAIP-AS3, SND1, SNED1, SNF8, SNHG1, SNHG10, SNHG11, SNHG12, SNHG15, SNHG16, SNHG17, SNHG19, SNHG20, SNHG21, SNHG25, SNHG28, SNHG29, SNHG3
